Organism: Rattus norvegicus
Source: Alliance of Genome Resources disease annotations
Evidence codes: IEA electronic annotation

Associated genes (11):
- Stat5a (signal transducer and activator of transcription 5A): marker via orthology, IEA based on STAT5A (Hsa)
- Akr1c1 (aldo-keto reductase family 1, member C1): marker via orthology, IEA based on AKR1C3 (Hsa)
- Akr1c14 (aldo-keto reductase family 1, member C14): marker via orthology, IEA based on AKR1C3 (Hsa)
- Akr1c19 (aldo-keto reductase family 1, member C19): marker via orthology, IEA based on AKR1C3 (Hsa)
- Akr1c12l1 (aldo-keto reductase family 1, member C12-like 1): marker via orthology, IEA based on AKR1C3 (Hsa)
- Akr1c3l1 (aldo-keto reductase family 1 member C3-like 1): marker via orthology, IEA based on AKR1C3 (Hsa)
- Nuf2 (NUF2 component of NDC80 kinetochore complex): implicated via orthology, IEA based on NUF2 (Hsa)
- Akr1c13 (aldo-keto reductase family 1, member C13): marker via orthology, IEA based on AKR1C3 (Hsa)
- Ccne2 (cyclin E2): implicated via orthology, IEA based on CCNE2 (Hsa)
- Akr1c3 (aldo-keto reductase family 1, member C3): marker via orthology, IEA based on AKR1C3 (Hsa)
- Chd1 (chromodomain helicase DNA binding protein 1): implicated via orthology, IEA based on CHD1 (Hsa)

Disease: castration-resistant prostate carcinoma
A prostate carcinoma that is characterized by continued growth and spread despite the surgical removal of the testes or medical intervention to block androgen production.
Identifier: DOID:0080909
Synonyms: Androgen Independent Prostatic Cancer; androgen-independent prostatic cancers; Androgen-Independent Prostatic Neoplasm; Androgen Independent Prostatic Neoplasms; Androgen Insensitive Prostatic Cancer; Androgen-Insensitive Prostatic Cancers
Parent terms: is a prostate carcinoma
